Organism: Homo sapiens
Source: DisGeNET, all sources
Class: Neoplastic Process

Score below 0.1, mostly text-mined (43):
- KRAS (KRas proto-oncogene, GTPase)
- TP53 (tumor protein p53)
- BRAF (B-Raf proto-oncogene, serine/threonine kinase)
- CEACAM5 (CEA cell adhesion molecule 5)
- TYMS (thymidylate synthetase)
- DPYD (dihydropyrimidine dehydrogenase)
- MTHFR (methylenetetrahydrofolate reductase)
- PIK3CA (phosphatidylinositol-4,5-bisphosphate 3-kinase catalytic subunit alpha)
- ABO (ABO, alpha 1-3-N-acetylgalactosaminyltransferase and alpha 1-3-galactosyltransferase)
- APC (APC regulator of Wnt signaling pathway)
- BAX (BCL2 associated X, apoptosis regulator)
- CAST (calpastatin)
- CD44 (CD44 molecule (IN blood group))
- CDO1 (cysteine dioxygenase type 1)
- CDX2 (caudal type homeobox 2)
- CEACAM3 (CEA cell adhesion molecule 3)
- CEACAM7 (CEA cell adhesion molecule 7)
- EGFR (epidermal growth factor receptor)
- GPC1 (glypican 1)
- GUCY2C (guanylate cyclase 2C)
- IGF1R (insulin like growth factor 1 receptor)
- CXCL8 (C-X-C motif chemokine ligand 8)
- KCNQ1 (potassium voltage-gated channel subfamily Q member 1)
- MRC1 (mannose receptor C-type 1)
- MRE11 (MRE11 double strand break repair nuclease)
- PSG2 (pregnancy specific beta-1-glycoprotein 2)
- CXCL12 (C-X-C motif chemokine ligand 12)
- SOX2 (SRY-box transcription factor 2)
- SPP1 (secreted phosphoprotein 1)
- TGFB1 (transforming growth factor beta 1)
- VEGFA (vascular endothelial growth factor A)
- VEGFC (vascular endothelial growth factor C)
- CXCR4 (C-X-C motif chemokine receptor 4)
- PROM1 (prominin 1)
- SASH1 (SAM and SH3 domain containing 1)
- FOXP3 (forkhead box P3)
- CHPT1 (choline phosphotransferase 1)
- CEMIP (cell migration inducing hyaluronidase 1)
- DHDDS (dehydrodolichyl diphosphate synthase subunit)
- PPP1R2C (PPP1R2 family member C)
- MACROD2 (mono-ADP ribosylhydrolase 2)
- MIR149 (microRNA 149)
- MIR4772 (microRNA 4772)

Disease: Stage III Colon Cancer
UMLS: C0278480
